Gene set: TPK2
Species: Saccharomyces cerevisiae
Database: YeastEnrichr library PPI Hubs BioGRID 2018
Set type: interaction partners of the named gene

Genes (88):
- ADD37 (Add37p)
- ADE17 (bifunctional phosphoribosylaminoimidazolecarboxamide formyltransferase/IMP cyclohydrolase ADE17)
- AKL1 (serine/threonine protein kinase AKL1)
- AVT1 (Avt1p)
- AZF1 (Azf1p)
- BCY1 (cAMP-dependent protein kinase regulatory subunit BCY1)
- BNA5 (kynureninase)
- CDC19 (pyruvate kinase CDC19)
- CDC20 (ubiquitin-protein transferase activating protein CDC20)
- CDC25 (Ras family guanine nucleotide exchange factor CDC25)
- CHK1 (serine/threonine protein kinase CHK1)
- CLP1 (cleavage polyadenylation factor subunit CLP1)
- CMK1 (calmodulin-dependent protein kinase CMK1)
- CMK2 (calmodulin-dependent protein kinase CMK2)
- DGR2 (Dgr2p)
- FTH1 (Fth1p)
- GIP2 (Gip2p)
- GPB2 (Gpb2p)
- HSL1 (protein kinase HSL1)
- IDS2 (Ids2p)
- IGD1 (Igd1p)
- IRA2 (Ras GTPase activating protein IRA2)
- ISF1 (Isf1p)
- KSP1 (putative serine/threonine protein kinase KSP1)
- MBR1 (Mbr1p)
- MDS3 (Mds3p)
- MEK1 (serine/threonine protein kinase MEK1)
- MGA1 (Mga1p)
- MNR2 (putative Mg(2+) transporter MNR2)
- MSN4 (stress-responsive transcriptional activator MSN4)
- MST1 (threonine--tRNA ligase MST1)
- NGL3 (3'-5' poly(A) RNA exonuclease)
- NOT3 (CCR4-NOT core subunit NOT3)
- NOT5 (CCR4-NOT core subunit NOT5)
- NPA3 (GTPase NPA3)
- NTH1 (alpha,alpha-trehalase NTH1)
- PAB1 (polyadenylate-binding protein)
- PAH1 (phosphatidate phosphatase PAH1)
- PAT1 (deadenylation-dependent mRNA-decapping factor PAT1)
- PCK1 (phosphoenolpyruvate carboxykinase PCK1)
- PEX11 (Pex11p)
- PEX19 (Pex19p)
- PFK26 (6-phosphofructo-2-kinase)
- PHO85 (cyclin-dependent serine/threonine-protein kinase PHO85)
- PKH1 (serine/threonine protein kinase PKH1)
- PKP2 (protein kinase PKP2)
- PMD1 (Pmd1p)
- PUF3 (mRNA-binding protein PUF3)
- PYK2 (pyruvate kinase PYK2)
- RGT1 (Rgt1p)
- RIM4 (Rim4p)
- RPB10 (DNA-directed RNA polymerase core subunit RPB10)
- RPB11 (DNA-directed RNA polymerase II core subunit RPB11)
- RPB2 (DNA-directed RNA polymerase II core subunit RPB2)
- RPB3 (DNA-directed RNA polymerase II core subunit RPB3)
- RPB4 (DNA-directed RNA polymerase II subunit RPB4)
- RPB5 (DNA-directed RNA polymerase core subunit RPB5)
- RPB7 (DNA-directed RNA polymerase II subunit RPB7)
- RPB8 (DNA-directed RNA polymerase core subunit RPB8)
- RPB9 (DNA-directed RNA polymerase II core subunit RPB9)
- RPC10 (DNA-directed RNA polymerase core subunit RPC10)
- RPO21 (DNA-directed RNA polymerase II core subunit RPO21)
- RPO26 (DNA-directed RNA polymerase core subunit RPO26)
- RPS3 (40S ribosomal protein uS3 RPS3)
- RTR1 (RNA polymerase II subunit B1 CTD phosphatase RTR1)
- SFL1 (Sfl1p)
- SIP5 (Sip5p)
- SMY1 (Smy1p)
- SNL1 (Snl1p)
- SPN1 (transcription factor SPN1)
- SPT5 (transcription elongation factor SPT5)
- SPT6 (chromatin-remodeling histone chaperone SPT6)
- SSB2 (Hsp70 family ATPase SSB2)
- STB3 (Stb3p)
- TAF14 (TATA-binding protein-associated factor TAF14)
- TFG1 (transcription factor IIF subunit TFG1)
- TFG2 (transcription factor IIF subunit TFG2)
- TIF5 (translation initiation factor eIF5)
- TPK1 (cAMP-dependent protein kinase catalytic subunit TPK1)
- TPK2 (cAMP-dependent protein kinase catalytic subunit TPK2)
- TPK3 (cAMP-dependent protein kinase catalytic subunit TPK3)
- WHI3 (mRNA-binding protein WHI3)
- YAK1 (serine/threonine protein kinase YAK1)
- YBR225W (uncharacterized protein)
- YCK1 (serine/threonine protein kinase YCK1)
- YIF1 (protein transporter YIF1)
- YPL077C (uncharacterized protein)
- YPL247C (uncharacterized protein)
